Organism: Canis lupus familiaris
Source: Gene Ontology annotations
Aspect: cellular component
Evidence codes: IEA electronic annotation

Genes annotated directly (2):
- MPP4 (MAGUK p55 scaffold protein 4): located in, IEA
- SLC32A1 (solute carrier family 32 member 1): located in, IEA

GO term: cone cell pedicle
A specialized axon terminus which is produced by retinal cone cells. Pedicles are large, conical, flat end-feet (8-10 micrometers diameter) of the retinal cone axon that lie more or less side by side on the same plane at the outer edge of the outer plexiform layer (OPL).
Identifier: GO:0044316
Synonyms: cone pedicle
Parent terms: is a axon terminus
